# mitochondria dynamics pathway

Organism: Rattus norvegicus
Source: Rat Genome Database Pathway Ontology annotations
Evidence codes: IMP mutant phenotype

The interplay of mitochondria fission and fusion and mitochondria trafficking to properly respond to cellular needs. Mitochondria tend to form reticular networks, regulated through the coordination of fission, fusion and redistribution.

Genes annotated directly (1):
- Pink1 (PTEN induced kinase 1): IMP PMID:21613270

Further genes annotated to more specific terms (47):
- Actb (actin, beta)
- Actr10 (actin related protein 10)
- Actr1a (actin related protein 1A)
- Capza1 (capping actin protein of muscle Z-line subunit alpha 1)
- Dctn1 (dynactin subunit 1)
- Dctn2 (dynactin subunit 2)
- Dctn3 (dynactin subunit 3)
- Dctn4 (dynactin subunit 4)
- Dctn5 (dynactin subunit 5)
- Dctn6 (dynactin subunit 6)
- Dnm1l (dynamin 1-like)
- Dync1h1 (dynein cytoplasmic 1 heavy chain 1)
- Dync1i1 (dynein cytoplasmic 1 intermediate chain 1)
- Dync1i2 (dynein cytoplasmic 1 intermediate chain 2)
- Dync1li1 (dynein cytoplasmic 1 light intermediate chain 1)
- Dync1li2 (dynein, cytoplasmic 1 light intermediate chain 2)
- Dynll1 (dynein light chain LC8-type 1)
- Dynll2 (dynein light chain LC8-type 2)
- Dynlrb1 (dynein light chain roadblock-type 1)
- Dynlrb2 (dynein light chain roadblock-type 2)
- Dynlt1 (dynein light chain Tctex-type 1)
- Dynlt3 (dynein light chain Tctex-type 3)
- Fez1 (fasciculation and elongation protein zeta 1)
- Fis1 (fission, mitochondrial 1)
- Gdap1 (ganglioside-induced differentiation-associated-protein 1)
- Kif1b (kinesin family member 1B)
- Kif5a (kinesin family member 5A)
- Kif5b (kinesin family member 5B)
- Kif5c (kinesin family member 5C)
- Mff (mitochondrial fission factor)
- Mfn1 (mitofusin 1)
- Mfn2 (mitofusin 2)
- Mief1 (mitochondrial elongation factor 1)
- Mief2 (mitochondrial elongation factor 2)
- Mtfp1 (mitochondrial fission process 1)
- Opa1 (OPA1, mitochondrial dynamin like GTPase)
- Phb2 (prohibitin 2)
- Pld6 (phospholipase D family, member 6)
- Ranbp2 (RAN binding protein 2)
- Rhot1 (ras homolog family member T1)
- Rhot2 (ras homolog family member T2)
- Sh3glb1 (SH3 domain -containing GRB2-like endophilin B1)
- Snph (syntaphilin)
- Stoml2 (stomatin like 2)
- Sybu (syntabulin)
- Trak1 (trafficking kinesin protein 1)
- Trak2 (trafficking kinesin protein 2)

Identifier: PW:0001961
Parent terms: part of mitochondria homeostasis pathway
Child terms with annotated genes: mitochondria fission pathway (8); mitochondria fusion pathway (6); mitochondria transport pathway (33)
